GO term: regulation of mitochondrial DNA metabolic process
Species: Gallus gallus
Database: Gene Ontology annotations
Description: Any process that modulates the frequency, rate or extent of mitochondrial DNA metabolic process.
Identifier: GO:1901858
Synonyms: regulation of mitochondrial DNA metabolism; regulation of mtDNA metabolic process; regulation of mtDNA metabolism
Parent terms: is a regulation of DNA metabolic process
Regulates: regulates mitochondrial DNA metabolic process
Child terms with annotated genes: regulation of mitochondrial DNA replication (3); negative regulation of mitochondrial DNA metabolic process (1); positive regulation of mitochondrial DNA metabolic process (1)
Aspect: biological process
Evidence codes: IEA electronic annotation

Genes annotated directly (1):
- STOX1 (storkhead box 1): involved in, IEA

Further genes annotated to more specific terms (3):
- ENDOG (endonuclease G)
- LIG3 (DNA ligase 3)
- METTL4 (methyltransferase like 4)
